# Osteitis Deformans

Organism: Homo sapiens
Source: Enrichr library PhenGenI Association 2021
Set type: genes mapped to variants associated with a trait
Resource: https://www.ncbi.nlm.nih.gov/gap/phegeni

Genes (11):
- PRL (prolactin)
- EPS8L3 (EPS8 signaling adaptor L3)
- RIN3 (Ras and Rab interactor 3)
- SLC25A43 (solute carrier family 25 member 43)
- NUP205 (nucleoporin 205)
- CSF1 (colony stimulating factor 1)
- DCSTAMP (dendrocyte expressed seven transmembrane protein)
- PML (PML nuclear body scaffold)
- OPTN (optineurin)
- TNFRSF11A (TNF receptor superfamily member 11a)
- RPL17P44 (ribosomal protein L17 pseudogene 44)
